negative regulation of mammary gland epithelial cell proliferation (GO:0033600)
Mus musculus, miEAA, GO Annotations indirect mature

microRNAs (11):
- mmu-miR-297a-5p
- mmu-miR-541-5p
- mmu-miR-340-5p
- mmu-miR-148b-3p
- mmu-miR-3065-5p
- mmu-miR-148a-3p
- mmu-miR-301b-3p
- mmu-miR-19b-3p
- mmu-miR-1894-5p
- mmu-miR-152-3p
- mmu-miR-615-5p
